# regulation of antigen processing and presentation

Organism: Homo sapiens
Source: Gene Ontology annotations
Aspect: biological process
Evidence codes: IDA direct assay; IEA electronic annotation; ISS sequence or structural similarity

Any process that modulates the frequency, rate, or extent of antigen processing and presentation.

Genes annotated directly (3):
- CTSS (cathepsin S): involved in, IDA PMID:22365146
- CST7 (cystatin F): acts upstream of, IDA PMID:22365146
- YTHDF1 (YTH N6-methyladenosine RNA binding protein F1): involved in, ISS; IEA

Further genes annotated to more specific terms (19):
CCL19, CCL21, CCR7, CD68, CD74, FCGR2B, HFE, HLA-DOA, HLA-DOB, LILRB2, MIR155HG, NOD1, NOD2, PYCARD, SLC11A1, TAPBPL, THBS1, TREM2, WAS

Identifier: GO:0002577
Parent terms: is a regulation of immune system process
Regulates: regulates antigen processing and presentation
Child terms with annotated genes: negative regulation of antigen processing and presentation (9); positive regulation of antigen processing and presentation (9); regulation of antigen processing and presentation of peptide or polysaccharide antigen via MHC class II (5); regulation of antigen processing and presentation of peptide antigen (6); regulation of dendritic cell antigen processing and presentation (11); regulation of B cell antigen processing and presentation (1); regulation of T cell antigen processing and presentation (1)
